Cell type: Pericyte, Undefined, Non-small Cell Lung Cancer
Species: Homo sapiens
Database: CellMarker 2.0
Cell Ontology: CL:0000669
Papers: An Integrated Gene Expression Landscape Profiling Approach to Identify Lung Tumor Endothelial Cell Heterogeneity and Angiogenic Candidates. Cancer cell 2020 (PMID 31935371)
Tissue: Undefined
Condition: Non-small Cell Lung Cancer

Marker genes (1):
- PDGFRB (platelet derived growth factor receptor beta): experiment (PMID 31935371)
